Hereditary Congenital Facial Paresis
Homo sapiens, Rat Genome Database disease ontology annotations

Identifier: DOID:9001799
Synonyms: Congenital Facial Palsy, Unilateral or Bilateral
Parent terms: is a facial paralysis; is a Facial Asymmetry
Child terms with annotated genes: Hereditary Congenital Facial Paresis 3 (1)
Evidence codes: EXP inferred from experiment

Genes annotated directly (1):
- HOXB1 (homeobox B1): EXP from CTD PMID:24239177
